# MBD2 (methyl-CpG binding domain protein 2)

Organism: Homo sapiens
Source: ChEA3, Enrichr query co-occurrence library
Content: the 300 genes that most often appear with the factor in gene lists submitted for enrichment analysis

Co-occurring genes (298):
NCOA3, TRAF3, POLR1G, BHLHE40, PXDN, HOOK2, DNPEP, MBNL1, CTDSP2, PKN1, DDR2, AURKB, LRIG1, YWHAZ, ITM2C, PDPK1, CELSR1, PRNP, JUN, EGR1, CD47, CDKN1A, ANXA2, CD44, KLF4,
FLNB, ACTB, HOOK1, PRKCSH, MYC, MRPS7, BTG1, AHNAK, FOS, RTN4, EFNA2, CLTC, VIM, DUSP6, DUSP12, HIF1A, KLF6, HNRNPU, SMARCA2, APP, LGALS3, PABPC1, DPYSL2, ANXA1, SERPINB8,
EPRS1, B2M, MRPS12, MCL1, ARF4, NR3C1, STAT1, PITRM1, STAT3, PICALM, ATXN1, DLEC1, CTSB, DEK, MYH9, NFKB1, FOXP1, GNPDA1, JUNB, TGFBR2, RUNX1, PIK3R1, ID2, S100A10, CLIC4,
TPM1, SMAD2, IVNS1ABP, LGALS1, SLC38A1, EZR, CHEK2, S100A6, HDAC2, LMNA, YBX1, HSPA8, PTEN, RBMS1, MLF2, THBS1, SERBP1, ARID5B, TCF7L2, BTG2, CEBPB, GAPDH, TMPO, TXNIP, HSP90AA1,
IQGAP1, PTBP3, CCND2, BRIP1, HHAT, PTP4A1, ACTR3, ALCAM, ATP2A2, LDHA, PTP4A3, CSTB, BCL6, AFF1, NPM1, NEDD4L, GSN, NFIA, HNRNPA2B1, NFE2L2, HSPA5, SMAD3, GNAS, MEF2A, FOXO3,
LMNB1, ITGB1, RB1, TFRC, NRIP1, DDIT4, NFKBIA, FOSL2, EIF1, FTH1, NDRG1, ATF3, PSMA7, PLPPR3, TBL1XR1, IRF2BP2, CTNNA1, CTNNB1, XBP1P1, SDCBP, HOOK3, MARCKS, ZFP36L1, ACTN1, CITED2,
ZEB2, PIGU, HSPB1, SGK1, CCND1, ALDOA, NCOR2, GADD45A, FYN, BPTF, BASP1, LITAF, FANCA, RGS2, PTPN12, ETS1, MAX, BCL2, HNRNPC, CXCR4, HECA, CAPN2, TOP2A, SOX4, SLC38A2,
ZFP36L2, MTCH1, MBNL2, HNRNPD, SMARCA4, YWHAE, BAZ1A, MACROH2A1, CISD2, JAK1, UBC, ETS2, RAP1A, YBX3, SQSTM1, CHD6, RAP1B, EPAS1, ENO1, WNK1, DDX3X, UBE2D3, MKI67, UTRN, TNS3,
PDCD4, TAGLN2, ADD3, MXI1, ZMYND8, MRTFA, MAPK1, NFIB, COLEC11, ARPC2, FN1, PTP4A2, PKM, TOP1, DNMT1, CDK1, NEDD9, MAP3K1, PFKP, DAZAP2, HMGA1, TPM3, DDOST, SPTBN1, TUBB2A,
CANX, IL6ST, ASAP1, POLR1B, SOD2, VEGFA, JARID2, TIMP3, SLC2A1, LRRFIP1, PCDHB16, MDM2, AGFG1, SUB1, CLIC1, JUND, HMGB1, ATP2B1, HSP90B1, MATR3, ANXA5, HMGB2, CSNK1A1, NAP1L1, ITPRID2,
CHD7, DDX5, HSP90AB1, CHD2, IRS2, AP1S2, ACTG1, SRCAP, KLF9, DHX15, NCKAP1, FLNA, VCL, WDR1, ITM2B, MYOF, CDC42, SMAD4, RAN, ADAM9, AHR, MTDH, STMN1, RREB1, LPP,
NAMPT, HSPA9, MYL12A, ACTN4, EIF5, ELL2, MYO10, MTSS1, NUCLEOLIN, S100A11, PPP1CB, SLC44A1, ATP1B3, RHOA, HNRNPAB, KPNA2, CAPZB, LAMP2, SYNE1, EGFR, CPEB4, HIPK2, GNG12
